Gene set: Autonomic nervous system disorders
Species: Homo sapiens
Database: Enrichr library DisGeNET
Set type: genes associated with a disease
Resource: https://www.disgenet.org

Genes (43):
- AAAS (aladin WD repeat nucleoporin)
- ANGPT1 (angiopoietin 1)
- ANGPT2 (angiopoietin 2)
- ASCL1 (achaete-scute family bHLH transcription factor 1)
- ATXN3 (ataxin 3)
- BRAT1 (BRCA1 associated ATM activator 1)
- CCT5 (chaperonin containing TCP1 subunit 5)
- DBH (dopamine beta-hydroxylase)
- ECE1 (endothelin converting enzyme 1)
- ELK3 (ETS transcription factor ELK3)
- EPHB1 (EPH receptor B1)
- FAP (fibroblast activation protein alpha)
- FGF10 (fibroblast growth factor 10)
- FMR1 (fragile X messenger ribonucleoprotein 1)
- GLA (galactosidase alpha)
- GMPPA (GDP-mannose pyrophosphorylase A)
- LIFR (LIF receptor subunit alpha)
- LMNB1 (lamin B1)
- LRRK2 (leucine rich repeat kinase 2)
- NEUROD1 (neuronal differentiation 1)
- NTRK1 (neurotrophic receptor tyrosine kinase 1)
- PHOX2B (paired like homeobox 2B)
- PRNP (prion protein (Kanno blood group))
- REM1 (RRAD and GEM like GTPase 1)
- REN (renin)
- RET (ret proto-oncogene)
- SCN11A (sodium voltage-gated channel alpha subunit 11)
- SCN9A (sodium voltage-gated channel alpha subunit 9)
- SGCD (sarcoglycan delta)
- SIM1 (SIM bHLH transcription factor 1)
- SLC6A2 (solute carrier family 6 member 2)
- SNCA (synuclein alpha)
- SPTLC1 (serine palmitoyltransferase long chain base subunit 1)
- TCF4 (transcription factor 4)
- TLR2 (toll like receptor 2)
- TM7SF2 (transmembrane 7 superfamily member 2)
- TP63 (tumor protein p63)
- TPO (thyroid peroxidase)
- TSPYL1 (TSPY like 1)
- TTR (transthyretin)
- VPS11 (VPS11 core subunit of CORVET and HOPS complexes)
- VPS51 (VPS51 subunit of GARP complex)
- WDR45 (WD repeat domain 45)
